Gene set: neuron (part 2 of 2)
Species: Homo sapiens
Database: Harmonizome dataset TISSUES Text-mining Tissue Protein Expression Evidence Scores
Description: A grayish or reddish granular cell with specialized processes that is the fundamental functional unit of nervous tissue. (BRENDA Tissue and Enzyme Source Ontology, BTO_0000938)
Set type: tissue
Association: protein-tissue associations from automated text-mining of biomedical literature
Measurement: association by text-mining

Genes, continued:
CTTNBP2, CLEC2B, CYCS, HINT1, CHRNA5, DCLK2, TIMP1, PCDH10, TERT, BCAT1, PHF21A, CBL, WFS1, SYNGR1, GNAZ, PAK3, NCK2, HTRA1, HAND1, FGF17, ATP6V0C, SLC9A5, NAA50, SHC2, PTDSS1,
PTDSS2, MAS1, TLE4, GADD45B, RGS10, GPR173, MCOLN1, GDI2, SSTR3, HOXD10, SKOR1, PARP2, GLO1, RIC8B, GH1, NSMCE3, LIF, SMUG1, SYNCRIP, IDUA, SH2B1, INPP4A, PDXK, EXOSC3, RPE65,
PLCD1, SPG11, LDB3, GGA3, EXOC6, SEMA3B, C1QTNF5, KDM6B, NF2, KCNH3, KCNK12, FOXM1, PPARGC1A, KCNS3, PTAFR, SPHK2, HGF, HCFC1, VAC14, HTR3B, CREB3, HBG2, NCOA1, FADD, ARHGAP1,
HSPB3, KCNN4, ECE2, ID1, MAP2K7, LRRTM4, SOX4, LTA, CYSLTR2, CLCA2, ARF1, NXF2B, NXF2, HOXB2, ZPR1, PHYH, GPC4, ID3, SLC4A8, NLRP1, CDK16, RBM4, SLC30A7, ULK2, MYRF,
SIX1, RAPGEF2, MGAT4C, CYP2J2, LRP5, PML, CACNG2, DYRK2, SPP1, CFL1, IGF2R, JAKMIP1, CLTB, TRAPPC4, HTR1B, MRO, LIN7C, HOXA5, TLK2, CA8, CNRIP1, LYN, CLCA1, FUT9, NPB,
SERPINF1, SCARB2, CACNA1D, TMOD4, MARK1, PHOX2B, PRUNE2, CALHM1, PIEZO1, SLC4A4, LAMA2, THBS1, THAP1, FGF22, SLC29A1, TBX20, IMPA1, SOX6, SPRY1, SRP9P1, SRP9, MACF1, IMMT, LCN2, HSF2,
HRH4, CHODL, LRFN2, ADGRG1, GPI, SEMA6D, PACSIN2, MMP12, CS, TECR, MOB4, UPF3B, KCNAB2, MEIS2, CCR10, CHD4, CSF2, STAR, BMI1, SPTLC1, UCHL3, CADPS2, PLA2G2A, TRARG1, RPGR,
DPYS, LRP6, FARP2, STX12, KAT2B, RBP3, ARHGAP33, PICALM, CLDN5, AZU1, MCPH1, ADAM19, WASL, HPX, SNTG1, SLC5A8, UCHL1, RAPGEF1, GAL3ST1, CALN1, IVD, DLD, CDH20, NOP56, VCL,
RBX1, ALDH1A2, DRGX, CNTN4, OSM, MICAL1, TMEM245, GPR18, RALA, NR2F2, SEMA3D, RBMS1, FRMD3, HSPD1, KLK8, MIR183, HSPA1B, CDH1, ENO3, TAF1, SLITRK3, CD36, GPR88, DYNLT1, NPSR1,
SEPTIN6, QPRT, NOVA2, NR1I2, MAPK11, BIRC5, CARF, ARHGAP35, POMT1, DERL1, KLK1, CDH11, CDK18, TNFRSF14, PTGIR, KIF21B, PKLR, INSRR, ACTL6B, FAIM2, QRFP, EVX1, S1PR1, MDH1, CDH13,
KIAA0319L, GRK3, PARG, BTNL2, SLITRK2, DARS1, TXNIP, MCAM, PKD2L1, SIL1, EZH2, STK4, GYPC, KIF15, CLDN11, MSMB, SEPTIN3, PDE4D, PRICKLE2, WARS1, USH1C, SPART, PLD1, EXOC7, POLI,
ADAM9, RAB43, CAPRIN1, NCKIPSD, IRX3, ADCY6, ERG, DCPS, DSC3, HNRNPK, TYROBP, ABCC1, NLN, DOK7, RNF182, GPR135, SALL3, KCNS1, SRSF1, MARCHF5, NVL, RANBP3, ZCCHC12, SERPINA6, DNAAF10,
ATP5PF, GSK3A, SPG21, AFF2, ADRA1B, AIMP2, GTF2H2, GRIP2, LARS1, ASPM, RIT2, TIMP3, ORAI1, FABP3, TMOD2, SOX21, MYC, TREM2, NR0B1, CD38, BTBD10, VPS13A, SGCE, CLCN2, PLA2G7,
MAP3K10, S100A6, OCM, SLC4A10, GATA4, SERPINA4, SLC12A9, TNNT1, LRFN3, CRHBP, PCDH7, CHRNE, NFIX, KCNN1, TTLL11, KIF26A, PLA2G10, TTLL1, FAM162A, PPM1A, R3HDM2, LGTN, BIRC3, RPS3, IL31,
EPHA1, G3BP1, DNAJA1, PTPRN, ABCG1, PCDHA1, SPTA1, TTLL6, CPB1, AGL, LPP, SCARB1, PYCR1, ACP2, AVPR1B, CEP120, PRKACA, CTNNBIP1, ROCK1P1, PHF10, TMPRSS5, HHAT, TCF4, PKD2, RBM3,
RANBP9, CYFIP2, CYLD, EFNA1, FIS1, PI4KB, SDK2, FOXO6, CHST10, SMAD3, FXR1, METRN, SP3, FBXO7, PIK3R3, MLYCD, ITPR2, RGS17, CDR2L, MVP, NPVF, CYP19A1, LIG4, FZD2, TIMP2,
FABP5, PI4K2A, ACTN1, YIF1B, MIR212, ADGRL3, PFKM, PITPNM1, GDF11, SURF4, LRIT3, TNPO1, IL18, SH3GL3, MEGF10, ASL, DYRK4, DHRS9, PANX3, DROSHA, UPF1, NGDN, TGM2, STX2, CELF4,
GZMB, PACRG, NOSIP, BRD2, BAG2, PRLHR, SPTBN1, PTPRG, PDC, CHN1, PITX1, HOMER3, PRDM13, IDO1, ADCY9, POU5F1, ALS2CL, MRGPRX3, FOXI1, CHRNA1, KIF21A, NCKAP5L, CCDC136, ATP2A3, LIX1,
PDP1, SBF2, FDFT1, SLC31A1, DPP7, NR2F1, HIVEP2, DUOX1, MAN2B1, PKD1, EHD1, CCR1, ATOX1, PLA2G3, GPANK1, DVL2, SLC5A5, OPN5, SRGAP1, AKR7A2, CCDC85C, ATP5PO, FES, SNORA29, POU6F1,
SYT12, TMEM106B, LGI4, MAPKAPK2, BRWD1, SULT4A1, SELENOK, CELF2, PHB1, SLC22A3, NMNAT3, GDF2, THRA, ARPP19, GLRX2, CTNNB1, SCOC, SAMD4A, SYPL1, UAP1, GREM2, ARNT, ITPKB, FBXW9, CYP2E1,
SNORD118, DOC2A, ALOX12, RLIM, OTOF, TET1, ZNF423, GBE1, FAIM, KCNK6, NUMA1, LYST, DMRT3, IL6R, GABRA2, FGF3, TXNL1, GRK1, CYBB, SEC24D, MYH10, LYZ, FZD10, ESCO2, THOP1,
PUM2, SSH1, GYPA, ICA1, ICE2, ACO1, USP9X, IGFBP2, ADAM28, EYA1, NR2C2, SEMA4A, CDC5L, TBCD, NRG3, UNC119, SUCNR1, SEPTIN11, OCM2, AP4B1, DYNC1I1, TPM3, PPP1R15A, TGFBR2, EIF2AK4,
FRAT1, LCK, GPR3, CCR3, ATG12, SESN2, OSTM1, GSTP1, SLC6A5, HK2, PRPH2, ID4, RESP18, ZDHHC2, TRIM9, RTKN, ZYX, PTH, FKBP8, NPY1R, RAB24, SLC17A9, DLK1, QDPR, PARL,
NXPH3, MAF, ADCY5, WNT2, SYT11, IL34, NEU1, DUOX2, ADO, TES, NUCLEOLIN, ADCY10, TRAF6, TP53INP1, VAMP4, PLCB2, C7orf57, E2F4, CNTN5, AKAP5, CYTL1, MPDZ, TCHH, PNMA1, PRICKLE1,
SIX4, TFEB, NUDC, SLC6A6, TTPA, RNPEP, ARHGAP17, CNR2, CCNA2, MACO1, FZD9, NCR3, PGC, PKD1P6, SELENOW, QKI, SEMA4C, GSKIP, S1PR2, LIMK2, AAK1, POR, TAL2, CYP2D6, NAP1L2,
BLOC1S6, TGM1, THRSP, SLC29A4, CRABP2, DCHS1, MADD, VPS72, PCM1, CHRDL1, MSRA, RGS12, PRKG2, RGS3, SIAH2, TBP, HAX1, SLC16A1, TMPRSS3, BNIP2, SERPINI1, BLOC1S2, ZNF804A, PRMT1, SIN3A,
PPM1F, MYOC, RNF11, S100A5, SCN4B, IGFBP5, LEF1, CDK5RAP2, SEMA4G, TCF12, KCNE1, CD9, SLC67A1, CRB1, NMUR1, GDF7, ALK, ARHGEF6, ZIC4, LY6H, FASN, IREB2, HBA2, TNFRSF12A, CAMK2N2,
CDK17, GPR35, DRG2, SETDB1, IGFBP3, NONO, COLQ, C1QL4, YWHAG, RAP1B, NOX4, ACOT7, ACE2, ZBTB20, PDGFRB, ADAM22, CLTC, HSPBP1, ERC2, MTM1, HOXB8, RHBDL1, BLVRB, SLC25A18, TMSB4X,
CDKN3, LIG3, CR1, PHF8, IQSEC2, EP300, C3AR1, CPAP, DNAAF9, BAG3, SPOCK2, BMPR1B, DAB1, CELF1, SCRT2, CYTH1, TMBIM6, CREB3L1, BMPR1A, UPF3A, HBA1, AK6, MAP7, TAC4, INPP5A,
PRX, TXNRD1, CDKL2, MT2A, A4GALT, BAD, SHOX2, RAX2, VSTM2L, NRSN1, CDK20, CTXN1, TFB1M, CCN2, RHOD, CD24, BMP5, NUBP2, PLPPR4, FUT2, AKT3, PROKR1, VPS11, SLC6A17, TOP1,
IFT88, SPARC, FGF11, ZNF345, RASD1, ADIPOR2, NFIL3, TXNRD2, KLK6, NAMPT, SYNJ2, STMN4, PPIG, FNDC3A, CHRNB4, RGN, ASPNAT, KL, SKP1, SYNGR2, PRMT2, TFAP2B, VPREB1, CISH, ANXA4,
MAFB, BCO1, SLC3A1, IDH1, VWF, PURA, PRC1, BSG, SALL4, SLC25A20, ABCB1, STAT5B, NPAS2, ATRN, PRKD3, IQSEC3, CD40, ARMCX3, NFIC, ATP1A2, LGI2, PLPP6, ABHD12, RIC8A, PIRT,
RBPJL, LMAN1, PPARD, RAB5A, PLK4, ACD, ALDH1L1, TTLL7, INSC, DCP1A, CEP290, LILRA6, CYP2B6, GPRASP2, RPGRIP1L, OSMR, HIPK2, VCAM1, MICU3, HLA-DOB, CHMP4B, CDK7, SLC39A12, PRP4K, RTP2,
ATP6AP2, KIFBP, IRF2BPL, ANPEP, GAB2, TP73, PCSK6, ZFPM1, THPO, CDC20, ARHGEF1, ALDH2, PBX3, PEX5L, MRGPRF, PIP4K2A, FGF12, ADGRB2, CXCR1, SH3GL1, CRIPT, PGRMC1, LMNA, CDON, SSPOP,
TLK1, POU2F3, ANGPT1, ARHGAP26, TTC3, PRPF40A, ACTN4, ILK, ANXA6, ONECUT2, B2M, GDF15, PDPK1, CYP2D7, GADD45G, WNT2B, NECAB1, CCNG1, LTK, PIK3R2, DRD5, ST8SIA1, CRIM1, SLITRK5, CRBN,
CALCB, FKBP5, NFKBIB, CDH10, TFG, SCTR, NOX1, C2CD5, GPR50, VRK3, KCND3, RNASE2, SEPTIN8, CACNA1S, ATP6V0A1, TOR3A, STAC2, CHRNA3, KLHL17, AFP, ATXN1L, VCX3A, NTN3, CPA6, IFT57,
NOCT, TRIB3, RAB6A, SCNN1A, HDGF, VAX1, TIMM23, ZFHX2, OLFML2B, PCDHB1, MBD1, CXADR, SPATS2L, RAB39B, PITPNA, MELK, H2AC18, H2AC19, POU5F1B, GAA, NID1, AK1, SLC9A6, TPI1, ADCY7,
TNFSF13B, H2AC20, TMEM163, MRE11, SEMA6B, IL3, HPGDS, MLC1, RASD2, SENP1, CRAT, TRIOBP, HLA-C, KIF20B, LRFN1, NEDD1, TBCA, KCNJ13, ELSPBP1, BMP8B, MCM7, GOLPH3, MEGF8, SMCO4, MYO3A,
EXOC3, SCN5A, GJC2, PATJ, GIP, BDKRB1, KIRREL1, ADRA1A, SLC25A16, BRSK1, NUP62, SDCCAG8, ZKSCAN7, CLASP2, PEA15, MRPL49, MAFG, FOXA1, TEN1, SEMA5A, KHDRBS1, CDK13, STRADA, PNPO, HSD17B4,
PRF1, ASIC5, NIN, LGALS7, LSM10, ARG1, SLC6A11, MCM2, IQGAP1, TBCB, FAT4, BID, HADH, CTNNA1, CCL21, CUTA, ARHGEF3, HMX1, FOXS1, GPR12, SLC45A1, SLC40A1, ENOX1, YME1L1, C1QL3,
PTPRN2, CENPV, PDLIM5, VPS41, RPSA, UBL5, AGAP3, CSNK1D, CFAP410, PSMA2, LANCL1, IFITM1, CTBP1, LMNB2, GPR4, MRI1, SLC5A4, TBCE, PRSS50, GABRG2, CDAN1, ELMO1, LDHA, SLC35D3, OPCML,
RIGI, SPHK1, BHLHE40, XRCC1, KCTD16, TRGJP2, FRMPD4, SNX17, ZNF48, ZNF525, PIK3CB, NME2, EIF4EBP2, MFGE8, NDRG1, STAT2, SESN3, KCNIP2, H1-0, MAP4K5, GSTM2, ZFHX3, CCM2, NENF, REG3A,
MARK4, GPR68, SLK, VAV2, BIN1, SFRP1, MTO1, CEP162, JPH3, ARSH, RIMS3, SLC10A2, ADGRA1, KRT15, MSTN, MGAT5B, NPHP1, LDB2, PREX2, PAWR, PITPNM2, HGS, CPLX4, FA2H, NIPSNAP1,
LUZP6, SON, KCNK5, PDE6C, MIR4315-2, MIR4315-1, MEGF11, PAK2, CCT7, GNAT1, MPZL1, CNGA1, CEMIP2, IRX5, ABI3BP, PRKCA, POU3F1, OR6Y1, NDUFA12, GNB3, INSL5, WDR11, UMODL1, CAMSAP1, B3GNT1,
MTMR10, ARPC3, PACS1, ANKRD2, ATAD1, AUTS2, TRIM17, C4B, CABP2, OTUD7A, PRKAA2, ASIC4, OR3A1, EBF3, MIR133B, TSC22D4, PEX1, MPP4, OR2W3, RPL10A, NXNL2, DHH, PLCXD3, HLA-A, MIR210,
TNK2, GNG13, PRCD, CYP27B1, IRX1, PRKAA1, RAB11FIP4, SNTG2, PPP4R2, ONECUT1, BCLAF1, STARD6, OR4N4, CPNE4, ABLIM1, SHISA9, EFR3A, NHERF1, MARCKSL1, DPY19L1, GNAO1, ERF, RAP1GAP2, FRMPD2, AATF,
TAOK2, PTOV1, LIN7B, GUCY1B2, GUCY1A2, PRPH, PHEX, RNF139, HLA-DRB4, MKS1, OLFM2, EBF4, TSPAN5, GUCY2F, ALG10B, CDC42BPG, H2BC21, NECAB3, GJA8, LRRC3B, GJA9, NDUFA9, PCDHA10, EML5, REG3G,
PEX6, NCLN, RP1L1, CAMSAP3, HS1BP3, BEST2, DGKI, SQOR, OR1D2, STK36, FEM1C, EXOC8, ERMN, LY6D, PLEKHN1, MTNR1A, NXNL1, TPBG, KCNV1, NHLH1, KRT73, RASGRP1, EIF4A2, GRK6, IGSF8,
VPS18, KCTD8, ASTN2, TST, FERMT2, CACNA2D3, RTP1, NECAB2, MINK1, TMEM237, WIZ, ASMT, HSPA1L, KLF6, PUS10, MORF4, BIK, KCTD11, IFT140, IFT52, PGD, STAM, C2CD4A, ENSA, GBX1,
AIPL1, PCDH20, MXD4, SCIN, PLXDC2, GJA10, DDB1, FDPS, HTR6, ZDHHC9, SHROOM3, TXLNA, ORC3, FAT2, PLXDC1, EMP3, LINGO2, CELSR1, YY1AP1, NKX6-3, GPSM2, CXCR6, PBX1, PMM2, PAPSS1,
NKX6-1, AKAP9, AGPAT2, CNTN3, CAPS, FGFRL1, PDE9A, INSL3, KRT74, PROX2, BNIPL, LINS1, DLGAP3, NXPH4, GUCA1B, PSG3, FAF1, MAPK15, PFN3, ADAMTSL1, DACT1, GBP3, CISD1, SYNDIG1L, HOGA1,
CTXN2, SCLT1, NSUN2, HERC3, TSC22D1, SCAND2P, POU2F1, ST6GALNAC5, MED6, H2BC11, ILF3, TFAP2E, TMEM38A, AQP6, CXCL16, WNK2, PROCR, FXYD7, ZNF385A, BTRC, LMTK2, ZDHHC13, MAB21L2, STK33, WLS,
KLC3, MTCH1, MICU2, MMP8, SAMD1, KRT71, UTS2R, RNMT, XYLB, MPPED1, PALLD, ELOVL4, SNX3, FAS, ETV1, AGAP1, SP9, DNAJB2, TAF9B, PHAX, KCNK1, KIAA0586, USP46, EPHX2, KRT72,
ARR3, ZNF521, GBA2, ZC3H14, MED27, ANKRD6, EMC7, GRXCR2, GRAMD4, KLRG2, RCHY1, MTNR1B, SCAMP5, CLEC2L, TPRA1, FOXRED2, ISLR2, FBXW5, IGSF9B, TPRKB, RAB15, TOE1, DXO, KCTD18, MOGS,
XPR1, BOD1, ARFIP2, PIK3CG, B9D2, LSM11, CYBA, ZNF185, DAGLB, LRRN2, PDE7B, LINGO4, GTF3C5, PGBD5, DGKG, AFF4, G2E3, SPECC1, PPM1H, GPR45, HYCC1, IGSF9, PPP2R5D, ADPRH, GDF6,
LINC02914, ACLY, A2M, SPOCK3, MRGPRX4, PLA2G12A, IGFBP4, PGBD3, GLRB, SUCLG1, KCNK17, RHBDL3, ATXN2L, NRBP2, CFAP97, ARFGAP1, CASQ1, LMO1, SORD, CDV3, CASQ2, SYT14, TTC8, CCL15, CDH22,
DNAJA2, GLI4, ADAM21, IDI1, RETREG3, FRS3, DNAJC11, GCGR, LRRC41, RBM45, KCNG4, FGF19, USP30, VRK1, OR51E1, SNRPD2, SNX2, ZNF699, ANXA1, TSSC4, AGPAT4, CMC2, HOXC10, POMT2, ZC4H2,
LMBRD1, WASHC5, PHF12, NKD1, UNC119B, CHAC1, KCTD20, LINGO3, TSPEAR, MYPOP, NOL12, ASIP, SYT17, IL31RA, SIN3B, ALPK1, SNX12, UBL3, PDE6G, TNIK, CDH15, GRK5, KRT86, GUCY1A1, PPP1R3A,
SMNDC1, CREB3L4, ADCY4, JMY, CERKL, CACNG5, EFHD2, RGS1, RASGRP4, HACE1, MED14, NDUFB1, WDR81, CINP, GNB4, FBN2, USH1G, PPM1G, CAPZA1, MARS1, POLE, BAIAP3, ARL15, CNTNAP4, IQCB1,
SYTL4, ATP1B2, DISP3, KNCN, USPL1, SDK1, DYNC1LI2, FBXO3, ATP5MC3, XRN2, GPR37L1, PSD4, POLM, ADD3, PSME2, ANKFY1, TET3, TBX10, TAF4, GUCY1B1, PPP1R16B, CITED2, CDH16, RBM17, SLC2A4RG,
DNAJC14, SLC22A20P, SLIT1, SNRPD1, KAAG1, TAX1BP3, LMCD1, SCO2, TMEM59L, HOXC9, TRHR, GOPC, ELK4, HP1BP3, ANP32E, HDGFL3, MAB21L1, MAMSTR, UNCX, WDR36, SH3RF2, DKK4, THOC2, SLC52A3, RNF41,
CRTAM, SYT15, UBR7, MAP4K2, PDE6A, HOXC8, ZFP62, MEGF9, DCP1B, PXDNL, BAG5, CEP170, TENT2, MSMO1, PRDM10, CIRSR, PLCB3, PLAUR, UBE3C, CROCC, SNRPB2, ATG14, F8, YIF1A, CSNK2A2,
ALDOC, PRAF2, BLCAP, MYL12A, NMT1, AGBL4, TBC1D5, DDX17, CYP26B1, MAPK8IP2, LLGL1, RAB7A, IGFALS, GDAP1L1, AQP11, RAG2, CATSPER2, STRC, SUPT5H, STRCP1, GABBR2, COL1A2, REEP2, HNRNPH3, H1-4,
ABR, CLDN9, NME1-NME2, SH3KBP1, RUNDC3A, NEU4, TPST1, CYB561, FAT3, CLIC6, BLOC1S5, ZACN, TACSTD2, FBXO32, SLC25A22, MYH1, DNAJC3, EYA2, ARK2C, RBPMS, BEND5, TNFAIP8, B3GALNT1, POU6F2, KCNIP1,
SEMA4B, B3GALT6, LAMA1, MPRIP, RINL, DDT, DMBX1, TENT4A, PGAM5, BIN3, DIAPH2, ABT1, CDSN, SGK2, SATB1, GPR155, VPS33A, RTTN, RPP25, PARP3, RNF25, GNAT2, MTSS1, CEP131, TGIF2,
LEMD3, LRIG1, SMARCD3, PDHB, ADAMTS2, GCFC2, TMOD1, KHK, RAB4B, CAVIN1, CHIA, SEPTIN14, CDC37L1, SERPINA13P, PTX4, TEX2, CDKL3, MICAL3, GC, ADCYAP1R1, LMO3, MARCHF3, CLP1, PSMB9, HMMR,
MAP4K1, WIPI1, ARFGAP3, DOK6, ZNF197, FRRS1, MLLT6, MYO1H, YTHDC1, SSNA1, SUN3, FBXO38, CNST, GTF2IRD1, PTCHD3, FGF16, CLMN, SESTD1, TOM1L1, WDFY1, PLEKHG5, USP39, PRDM1, FXYD3, SNRPN,
CSDC2, TRBC1, RIPK3, LRRTM3, CXXC1, AARS1, CH25H, RPAP3, MED18, TOM1, CHMP2A, INVS, ABCA4, CPEB2, TYRL, KLC2, TUBB2A, TPPP3, SORBS3, USP5, CDC42EP4, HLA-DRB1, CEP152, PTPN5, SNX18,
MSH3, HEY2, KLHL20, SPTBN5, NUBP1, CYS1, ZMYND19, SLC22A17, PPT2, NAB2, MAEA, ATP6V1E1, PPEF2, UGT2A1, SERINC2, SH2B3, ACSBG2, MED21, KRTAP1-3, SLC39A3, VPS52, HTR7, ZBTB14, CHRNA9, OTUB2,
AREG, DYNC2LI1, CDKN2C, PPP1R1A, HOXC6, NPR2, SLC10A6, ADAMTSL3, SUFU, H3C13, H3C14, H3C15, CYB5A, RPL4, DSCC1, HACD1, KRTAP1-1, ATMIN, ATL3, DGKA, CDC42EP3, MMP1, ARIH2, CYC1, KLK9,
APOL3, SNRK, OPLAH, ZMPSTE24, STX6, PSMD13, WNK1, SYNJ2BP, ARHGEF2, SLC4A7, ARHGAP22, NTAN1, USP19, MATR3, TMBIM4, RAD50, DLL4, DBT, TRANK1, ZIC3, GABRG1, HLA-E, AKAP6, DBR1, PREPL,
BTBD9, SNRPA, SLC39A7, NAP1L5, DUSP2, GLRX, YIPF1, SCYL1, SLC26A11, DARS2, DNASE1L2, HSPA12A, PGLYRP3, RNASE3, SLC30A4, STXBP5L, SCAMP3, IFT54, SEC24A, KCNAB3, PSME3, SOX13, RCOR2, SOS1, IRX2-DT,
NR1H2, CARM1, GOT1L1, CETN2, TUBA8, TBL1X, NDRG3, PATE1, ANO8, ROM1, RNF31, HOXA3, CDC50A, GIN1, HIF3A, TTBK2, PCBD1, PSMD7, CDC27, GRXCR1, HNRNPH1, PLCH2, GORAB, MCF2L, PPP1R1C,
LCMT2, MON1A, SH2B2, STRADB, LPAR4, DNMBP, TCERG1, VCX, BBS7, LSR, SELENOH, EPS15L1, UNC50, NEURL1, VCX2, ABCD4, DOP1B, DDO, AKTIP, NOC2L, NACC1, GSTT2, STEAP2, TSNAX, RRAD,
NLK, NPDC1, TFEC, RASGEF1B, CACNB1, KHDRBS3, PTPRM, UTS2B, OSCAR, SLC9A7, DRAM1, H1-2, VGLL3, VCX3B, RREB1, TFDP3, GPC5, GSTT2B, CCS, NTN4, SLC26A4, FEM1B, SPRY4, ECI1, GNAL,
NNMT, CLCN4, EDDM3A, COL8A2, GCAT, CDK2AP1, DOK5, NPPB, IFIT2, DDX6, ZNF266, TGM4, PEX13, PDLIM3, PAX8, SLC6A8, CAGE1, KLF9, GABARAPL2, UACA, MED17, KCNH4, PAGE5, MLH3, ONECUT3,
TRAPPC9, SLC25A23, DOCK6, SMAD5-AS1, DNAAF11, CER1, MYO1F, CHRNA2, TBL1Y, TANK, ERP44, EMILIN1, TRPM2, ZNF224, NPR3, CYP7B1, FOXP4, OLFM4, ADORA3, CLIP3, VDR, PIGY, SLC8B1, PPA1, SYCN,
CCNB3, GABRA3, IRF3, FLRT2, USH2A, TSHZ1, ERP29, GNRHR2, TAAR5, CAMKK1, KRT81, DVL3, MAST4, HNRNPM, CDC16, NFIA, PTPN22, SMARCE1, SLC41A1, B9D1, COL19A1, HMGN3, CORO1C, FKBP1B, DYM,
ARHGAP44, H1-5, WNT9A, CMKLR2, SLC25A37, SH3GLB1, CDK12, C12orf57, CNNM4, TSR2, CAMTA1, AMHR2, CDK5RAP3, CHORDC1, CNOT1, PLSCR3, ZFP64, RERE, RAB3D, VGLL2, TIAL1, UFM1, IL16, AQP12A, TTC34,
ACSM3, DLX3, UBE2D3, PGM3, NOB1, NDUFAF2, RALB, VTA1, DDX52, HECW1, GJA5, HOPX, NDUFA1, DGUOK, HOXA4, CHRNB2, PSMC1, CPA1, CHML, PDSS2, CDH18, PDLIM4, SGMS2, CIZ1, UBE2M,
SF3A2, FAM107A, CHRDL2, ALDH1A3, XDH, TMEFF1, CACNG1, ARPC5, THTPA, PPP1R9A, MAP3K6, KAT6B, MVD, AHNAK, PTPRU, CHMP3, SMARCAD1, GPR139, CAPZB, DGAT1, SLC7A6, NDUFB9, B3GNT3, FTMT, NDUFAB1,
KRT12, MYBL1, DDX47, IGFBP6, ATP6V1B2, DFFA, OCA2, OTOS, WIF1, ALAS2, SCAMP1, GCKR, TMIE, CAPN6, PPP1R2, DYRK1B, TRAP1, UBIAD1, HM13, PLK3, AMBRA1, PRTN3, DACH1, CADM2, CERS1,
SNTB2, OFD1, GABRB3, ALX4, ACOD1, DKK2, ARHGAP4, DKK3, NCOR2, CASS4, MALL, NDRG4, SLC25A14, SLC10A1, CORO1B, PTCH2, FGD4, GIGYF2, INTU, MKLN1, CDIP1, ANTXR1, HFE, LDLRAD4, TRO,
SC5D, ACVR1C, DLGAP2, ADIPOR1, OMA1, NFKBIE, PARD3, F12, LBR, CDH12, TNS2, GPR79P, NET1, OPN3, MYH6, PDZRN3, TMEM259, PLEKHB1, CCNC, MTX3, KYNU, USP9Y, ANGPTL4, NDUFV2, DTX1,
PKD1L3, RRM2, TICAM2, MLLT1, SCAP, TRPV6, ARL6IP5, LDHAL6A, HMX2, SLC23A1, SLC7A3, NELFB, PRKCB, LAMA4, TFCP2, YES1, TRIM63, PRKCZ, PACSIN3, FZD7, PRG4
